ERG (ETS transcription factor ERG)
Homo sapiens, ChEA3 tissue library, endocrine glands

Content: genes co-expressed with the factor in samples of this tissue

Co-expressed genes (300):
CDH5 CD34 CD93 SPARCL1 SEMA3G GIMAP8 MEOX2 PDGFRB PECAM1 ROBO4 PRRX1 KDR ADCY4 GRAP GIMAP6 GPIHBP1 ECM2 VWF AEBP1 CLDN5 MCF2L CTSK LIMS2 DEPP1 PLVAP
RBL2 MMRN2 TEK FLT1 NES BAHCC1 PI16 APOL3 ITM2A ARID5A CALCRL AQP1 IFNGR1 SLCO2A1 FBLN2 MEDAG RAMP3 PODXL PLPP1 PPP4R3B MAP3K8 TMEM204 AC255361.1 ADGRF5 KLF9
APLNR NOTCH3 VPS39 DLL4 SLC10A6 CTDSP2 ADPRH ITPKB TBCD FHIP1B MFAP4 DDX42 XPC FYCO1 C1QTNF5 SH3TC1 ZNF862 PLXND1 C1QTNF3 PBX2 ASPN ARAP1 DUSP22 MEOX1 GSC
C1S A2M GAS1 DCAF8 KLHL22 GSN PLSCR4 ADD1 ACSL1 VPS36 SHANK3 SFRP4 MVB12B CLEC3B MEGF6 UCP3 SCARA5 HSD17B4 GBA2 TIMP3 CFH NOTCH1 ZBED8 IFIH1 SLC38A10
ZNF815P HLA-E POGZ ERCC5 DTX1 ADGRA2 ETV6 ABTB1 SH3PXD2A TPSAB1 PIK3R1 MAPK14 SRRM2 FZD4 SCN4B CDKN1B GASK1A PHKA2 PCMTD2 PTPRB LOC100421166 HEYL HEY1 MGP PCDH12
SERPING1 C1R TCF4 SAP30L RUSF1 HYAL2 ACTA2 C2CD5 PTGDR MEF2D CYGB PEX6 TAOK2 ADAMTS10 C1QTNF1 CYTH1 DPT COL18A1 NISCH COL6A3 EML3 GSDMD SARAF SYNPO2 MYO15B
N4BP1 TGFB3 PBX1 LPAR6 FXYD1 DCN RERE SGSM2 TAF6L ACOX2 FBLN5 SELENOP NFE2L1 ECSCR CLEC10A CMAHP NPPC LRIG1 HDAC7 ZNF704 ABCA10 RXRB PON3 EGFLAM CPE
GLUL TRAK1 KMT2D MAN2C1 TPPP3 PIK3IP1 SULF2 NPR1 SLC16A8 TNS1 SPRY1 HSPG2 CILP COL5A3 TM9SF2 NFATC4 PBXIP1 TOP2B RAB11FIP3 ICOS DENND11 TMCO4 TMTC2 NDFIP1 RGS5
FCSK ZFYVE28 TAF15 EPM2AIP1 SLC5A9 CNTNAP3P1 SOS1 WDR6 PAFAH1B1 CDK5RAP3 UBTF SLC25A27 SATB1 EBF1 LRRC14B AXIN2 ZXDC PAN2 ARHGAP31 HDC F8 SOX10 LRRN1 FAM53B TAMALIN
RNF38 SNX33 ERLIN2 AC008268.2 ACACB TNRC18 ARHGEF40 CABIN1 STAT3 EXOC7 EBF2 ITGA7 ANTXR1 TMEM9B IFT140 NUMA1 KLKB1 FLT4 SEMA6C WBP1 IGF1 VPS26B HES1 LTBP3 UBA5
NINL GRID2IP TSPOAP1 SNED1 DIPK2B NAP1L2 TMEM176A SUN2 ZNF41 PKMP3 ARRDC2 SLIT3 SMAP2 SAMSN1 DCHS1 KBTBD11 CAAP1 ATG13 RASSF5 RHOU TPCN1 NYNRIN D2HGDH P2RY8 TXNDC11
CCDC188 PPP1R21 PI4KB SUSD6 AKAP17A TGFBR2 ADAMTS2 STARD13 RBPMS ZER1 RNF146 DDX17 PARD3B AKAP8L CREBZF GPD1L MTERF4 SEC14L1 WASH5P KDM4B CCR7 SOX18 SMAD6 RECQL5 HEBP2
